Organism: Homo sapiens
Source: ChEA3, GTEx co-expression library
Content: the 300 genes whose expression follows the factor's most closely across GTEx samples

Co-expressed genes (300):
STAC3, MYOZ1, RTN2, CACNG6, CACNB1, TMEM38A, ANKRD39, PYGM, RAPSN, ANKRD23, RYR1, JSRP1, CASQ1, TMOD4, MYL1, BIN1, TRDN, CAP2, CACNA1S, DUSP13B, TRIM72, P2RX6, LINC01372, POPDC3, KLHL41,
MAPK12, JPH1, SYPL2, TNNI2, CACNG1, MYL11, FHL3, DCAF6, ENO3, LBX1, DUSP29, MYF5, MYOT, CHRNB1, TNNC2, KCNA7, KCNJ11, TNNT3, CAPN3, MYBPC2, PHKG1, SMTNL2, BTBD1, CUTC, RNF123,
HJV, LINC01563, PROB1, TNNT1, UBE2D4, RAD23A, MYBPC1, ASB8, ART1, PRKAG3, CAND2, MYPN, NT5C1A, AMPD1, TNNI1, CAV3, USP13, CCDC43, SLC8A3, RPUSD4, PRECSIT, FEM1A, CKM, UTP11, LRRC20,
PRSS56, YIPF7, OPTN, PFKM, PRKCQ, SH3BGR, ZYG11B, TRIM54, ASB12, CACNA2D1, PGM1, KPNA3, TTN, UBR3, DUSP26, MAFA, KLHL40, OBSCN, SCN4A, BEST3, CAVIN4, LMOD3, C10orf71, FKBP3, EYA4,
SLN, ATP2A1, TPM3, IDI2, NEB, PGPEP1L, MYO18A, CHRNA10, LINGO4, SMTNL1, SIX4, UBAC1, CA3, PCNT, ATP1B4, TXLNB, ASB2, ADSL, CUL5, MYLK2, ASB16, TMEM233, PHKA1, FXR1, RPL3L,
MYADML2, SIX1, MYO18B, PKIA, ACTA1, MSS51, KLHL34, KPNA1, CLCN1, MRLN, PHTF2, ADSS1, ITIH6, SLC29A2, PITX3, NRAP, IP6K3, MYOZ3, MYOD1, TAF12-DT, LINC02308, SRPK3, ASB10, RASA4B, LRRC38,
CMYA5, PTGES3L, ASB5, STK25, ABLIM2, LRRC2, MACROD1, SPTB, KBTBD12, PPP1R27, ANO5, GRSF1, KPNA4, PLCD4, MYL6B, CDNF, SCHIP1, MNAT1, C22orf39, KLHL33, CLTCL1, NIPSNAP2, ECPAS, CYB5R1, VGLL2,
RAB12, MTLN, HYAL4, KEAP1, LINC01996, MIR1-1HG, OSBPL6, AIMP2, APOBEC2, XIRP2, UBE3A, OSBPL11, PDCD2L, LRRC47, DDIT4L, UCP3, KLHL30, EGLN1, NAA30, MEF2C, PACSIN3, ENDOG, POPDC1-AS1, PRPH2, USO1,
RBM24, COQ8A, HIF1AN, ILRUN, LRRC30, DNASE1L1, SEMA6C, PCBD2, CCDC28B, RPP14, SCN1B, TBX15, HINT3, MYF6, ST3GAL3, MYOG, AGL, ALPK3, COPS4, DGCR6, RPP25L, ATP2A1-AS1, MAMSTR, SLC36A2, PPP3CB,
RASA4, C19orf47, CHRND, FBP2, PRKN, PDLIM3, EPM2A, FTCDNL1, TMEM201, CFAP61, VHRT, EEF1A2, CIPC, PDE4DIP, TMEM11, GAMT, UBFD1, UQCC6, TRIM52-AS1, SUCLA2, PITX2, PHKB, GYS1, UBE2G1, SAR1B,
LINC02541, DUSP28, SAMM50, RGS9BP, LINP1, SOX9-AS1, EMC6, PLA2G4C, HBS1L, NXPE3, CTDNEP1, ACTN3, ACYP2, SYNC, RWDD2B, FAM184B, PPP1R3A, LRRC39, E2F6, GNPAT, PRKAR2A, TGFB2-AS1, BRF2, GUF1, BCL2L13,
MRPL14, HEXIM2, EIF4E2, TEAD4, SPRYD7, VPS4A, SHISA4, CNOT4, PYGO1, TMEM38B, CIROZ, KAT14, PDHX, FXR2, NEU3, ACVR2B-AS1, CHMP1B, NOS1, WWP1, XTBD1, CUL4A, ART3, CHRNG, TRPT1, PSMC1

Transcription factor: PAX7 (paired box 7)
